Organism: Gallus gallus
Source: Gene Ontology annotations
Aspect: biological process
Evidence codes: IEA electronic annotation

Genes annotated directly (2):
- ATG10 (autophagy related 10): involved in, IEA
- RN7SL1 (RNA, 7SL, cytoplasmic 1): involved in, IEA

Complexes and other annotated entities (4):
- long non-coding RNA NONGGAT007916.2: involved in, IEA
- signal recognition particle RNA: involved in, IEA
- GGN64 scRNA: involved in, IEA
- Metazoan signal recognition particle RNA: involved in, IEA

GO term: SRP-dependent cotranslational protein targeting to membrane, signal sequence recognition
The process in which SRP binds to the signal peptide in a nascent protein, causing protein elongation to pause, during cotranslational membrane targeting.
Identifier: GO:0006617
Synonyms: signal sequence recognition during SRP-dependent cotranslational protein targeting to membrane; SRP-dependent cotranslational membrane targeting, signal sequence recognition; SRP-dependent cotranslational protein-membrane targeting, signal sequence recognition
Parent terms: is a protein-containing complex assembly; part of SRP-dependent cotranslational protein targeting to membrane
